# Right Ventricular Outflow Obstruction

Organism: Rattus norvegicus
Source: Rat Genome Database disease ontology annotations
Evidence codes: ISO sequence orthology

Occlusion of the outflow tract in the RIGHT VENTRICLE of the heart.

Genes annotated directly (1):
- Tbx2 (T-box transcription factor 2): ISO PMID:30525309 | susceptibility, ISO PMID:30262811

Identifier: DOID:9007182
Synonyms: Dynamic Right Ventricular Outflow Tract Obstruction; Dynamic RVOT Obstruction; Right Ventricular Outflow Tract Obstruction; RVOT Obstruction
Parent terms: is a Ventricular Outflow Obstruction
